# UTP8

Organism: Saccharomyces cerevisiae
Source: YeastEnrichr library PPI Hubs BioGRID 2018
Set type: interaction partners of the named gene

Genes (64):
BMS1, BRE5, BUD21, CCA1, CRM1, DHH1, EFG1, ELP2, FAF1, GRS1, GSP1, HAS1, IMP4, KRE33, LOS1, MMS22, MPP10, MRD1, MSN5, NAN1, NOC4, NOP14, NOP58, NOP9, NUP116,
NUP170, POL5, POM152, PRP4, PUF2, PUF3, PWP1, PWP2, RPC82, RPS17B, RPS24B, RRP5, RRP7, SBP1, SPB4, SSA4, SSB2, SUP35, TFB5, TOM1, TYS1, UTP10, UTP13, UTP15, UTP18,
UTP20, UTP21, UTP22, UTP25, UTP4, UTP5, UTP6, UTP7, UTP8, UTP9, VAM6, VAS1, YDR341C, YRA1
